GO term: choline transmembrane transporter activity
Species: Saccharomyces cerevisiae S288C
Database: Gene Ontology annotations
Description: Enables the transfer of choline from one side of a membrane to the other. Choline (2-hydroxyethyltrimethylammonium) is an amino alcohol that occurs widely in living organisms as a constituent of certain types of phospholipids and in the neurotransmitter acetylcholine.
Identifier: GO:0015220
Synonyms: choline permease activity
Parent terms: is a transmembrane transporter activity
Aspect: molecular function
Evidence codes: IMP mutant phenotype

Genes annotated directly (1):
- HNM1 (Hnm1p): enables, IMP PMID:2203793; IMP PMID:3514579
